regulation of microtubule depolymerization
Danio rerio, Gene Ontology annotations

Any process that modulates the frequency, rate or extent of microtubule depolymerization.

Identifier: GO:0031114
Synonyms: regulation of microtubule disassembly
Parent terms: is a regulation of microtubule polymerization or depolymerization; is a regulation of protein depolymerization; is a regulation of supramolecular fiber organization
Regulates: regulates microtubule depolymerization
Child terms with annotated genes: negative regulation of microtubule depolymerization (7); positive regulation of microtubule depolymerization (1)
Aspect: biological process
Evidence codes: IBA biological aspect of ancestor

Genes annotated directly (2):
- map1aa (microtubule-associated protein 1Aa): involved in, IBA
- map1sb (microtubule-associated protein 1Sb): involved in, IBA

Further genes annotated to more specific terms (8):
- apc2 (APC regulator of WNT signaling pathway 2)
- camsap1b (calmodulin regulated spectrin associated protein 1b)
- clasp1a (cytoplasmic linker associated protein 1a)
- apc (APC regulator of WNT signaling pathway)
- si:ch211-266i6.3 (si:ch211-266i6.3)
- camsap3 (calmodulin regulated spectrin associated protein family member 3)
- spast (spastin)
- camsap2a (calmodulin regulated spectrin associated protein family member 2a)
